Organism: Bos taurus
Source: Gene Ontology annotations
Aspect: biological process
Evidence codes: IBA biological aspect of ancestor; IDA direct assay; IEA electronic annotation; IMP mutant phenotype; ISS sequence or structural similarity

Genes annotated directly (16):
- BCL2A1 (BCL2 related protein A1): involved in, IEA; ISS; IBA
- LTF (lactotransferrin): involved in, IDA (occurs in osteoblast) PMID:15166119
- CAPN3 (calpain 3): involved in, ISS; IBA
- INS (insulin): involved in, IMP (occurs in mammary gland; happens during lactation) PMID:11949853
- CRYAB (crystallin alpha B): involved in, ISS; IBA; IEA
- BCL2 (BCL2 apoptosis regulator): involved in, IEA; IBA; ISS
- MIEN1 (migration and invasion enhancer 1): involved in, ISS; IBA
- PPT1 (palmitoyl-protein thioesterase 1): involved in, IEA; ISS; ISS PMID:8895569
- IGF1 (insulin like growth factor 1): involved in, IEA; ISS; IBA
- DSTYK (dual serine/threonine and tyrosine protein kinase): involved in, ISS; IBA; IEA
- BIRC5 (baculoviral IAP repeat containing 5): involved in, ISS; IBA; IEA
- TFAP2A (transcription factor AP-2 alpha): involved in, ISS; IBA
- PTMA (prothymosin alpha): involved in, IEA; ISS; IBA
- BCL6 (BCL6 transcription repressor): involved in, ISS PMID:9927203
- CSN1S1 (casein alpha s1): involved in, IMP (occurs in granulosa cell) PMID:24399684
- GH1 (growth hormone 1): involved in, IMP (occurs in mammary gland; happens during lactation) PMID:11949853

Genes annotated directly: involved in, IBA (19):
- AKT2 (AKT serine/threonine kinase 2)
- ARHGAP10 (Rho GTPase activating protein 10)
- BAX (BCL2 associated X, apoptosis regulator)
- BCL2L10 (BCL2 like 10)
- BCL2L2 (BCL2 like 2)
- F1MV39
- FAS (Fas cell surface death receptor)
- FATE1 (fetal and adult testis expressed 1)
- HIGD1A (HIG1 hypoxia inducible domain family member 1A)
- HSPB1 (heat shock protein family B (small) member 1)
- HSPB6 (heat shock protein family B (small) member 6)
- LOC101904447 (HIG1 domain family member 1A, mitochondrial-like)
- LOC101907436 (HIG1 domain family member 1A, mitochondrial-like)
- LOC788501 (HIG1 domain family member 1A, mitochondrial-like)
- PTMS (parathymosin)
- SH3RF3 (SH3 domain containing ring finger 3)
- TAX1BP1 (Tax1 binding protein 1)
- TSC22D1 (TSC22 domain family member 1)
- UBE2Z (ubiquitin conjugating enzyme E2 Z)

Genes annotated directly: involved in, IEA (156):
ANGPT1, CIAPIN1, SPHK1, G3X769, ANGPTL4, NTSR1, AKT1, TFRC, IL6, MDM2, MMP9, PTGS2, TMBIM6, RIPK1, LEF1, NOL3, AGAP2, GREM1, CHD8, PAX2, AXL, ASCL1, GATA1, SERPINB9, RELA,
SPRY2, LOC132344621, LOC789301, HMGN5, SOX8, SON, GMEB1, PAK2, NME2, MTDH, GCG, NIBAN2, XIAP, WNK3, F1MP66, LOC132344238, BARD1, LOC132344490, VTCN1, EPO, HSPA5, PKHD1, HIPK3, GCLC, FOXE3,
MDM4, PSMD10, A0ABI0NT08, SIRT1, PTK2B, NUAK2, ARAF, A0ABI0P1T1, NCKAP1L, TMBIM4, MYO18A, THBS1, SIX1, CLN3, PHIP, BCL2L1, TNFRSF18, TEK, SH3RF2, HTR2B, CD74, HDAC1, ATAD3A, LOC132344505, LOC132344500,
A0AAA9RTH8, A0AAF6YHR7, LOC132344514, GATA4, SNCA, SND1, LOC132344482, LOC132344470, HTT, POU3F3, SUPV3L1, DAPK1, OSR1, MAPK7, SOX10, WFS1, FANK1, DDIAS, IER3, PINK1, ATF5, PRDX5, NTRK1, ANGPT4, FAIM,
MCL1, COMP, GATA6, IFIT3, LOC132344506, NUGGC, NR1H4, A0AAF6ZDH4, LOC517884, A0A3Q1M0J6, POU4F1, CKMT1A, SMAD5, SIAH2, RPS6KA1, LOC281376, HAX1, LOC617709, NUP62, NAA35, RAF1, LOC132344524, KRT18, LOC132344518, LAMTOR5,
KDR, CSF1R, RASA1, WNT1, FIGNL1, AVEN, WT1, DNAJC3, LOC528132, LOC132344498, LOC132345539, LOC132344522, SHH, LOC100336475, E1BCL3, LOC132344484, CD44, ERBB4, CITED2, GAS6, PRDX3, HCK, KIF14, SRC, SIX4,
PLAUR, TAF9, GAS1, LOC528601, LOC100299783, A0AAA9SFY0

Genes annotated directly: involved in, IBA; IEA (11):
HYPK, CRYAA, AREL1, BIRC7, BIRC6, HGF, A0A3Q1LRT3, EGFR, API5, RHBDD1, PIM2

Genes annotated directly: involved in, IEA; ISS (6):
- NAIP (NLR family apoptosis inhibitory protein)
- RNF144B (ring finger protein 144B)
- NPM1 (nucleophosmin 1)
- PRELID1 (PRELI domain containing 1)
- TMIGD1 (transmembrane and immunoglobulin domain containing 1)
- RPS6KB1 (ribosomal protein S6 kinase B1)

Genes annotated directly: involved in, IEA; IBA (4):
- PIM3 (Pim-3 proto-oncogene, serine/threonine kinase)
- CD27 (CD27 molecule)
- SH3RF1 (SH3 domain containing ring finger 1)
- PIM1 (Pim-1 proto-oncogene, serine/threonine kinase)

Genes annotated directly: involved in, ISS; IEA (12):
APIP, BCL3, CAAP1, CIB1, FSTL1, HSP90B1, MED1, PLK1, TENT5B, TMEM14A, WNT5A, XBP1

Genes annotated directly: involved in, ISS (24):
MYC, CDK1, MYDGF, PIK3R1, GRK5, STAT5B, PPIF, PRL, STAT5A, PROC, GHRL, KLHL20, CREB1, DNAJA1, SCX, IL7, PROK2, IFI6, IGF1R, HMGA2, CTH, IL4, AQP1, FHL2

Complexes and other annotated entities (2):
- sRNA (ENSBTAG00000052973.1): involved in, IEA
- sRNA (ENSBTAG00000054960.1): involved in, IEA

Further genes annotated to more specific terms (143):
ACAA2, ADRB2, APOH, ARG2, ATAD5, AURKB, BAG3, BAG5, BAK1, BDNF, BMP4, BRCA1, CCL2, CCL5, CDKN2D, CFLAR, CHL1, CIDEA, CITED1, CLU, CNTF, CREB3, CRLF1, CSF2, CSNK2A1,
CXCR3, DIPK2A, DLL1, EN1, EN2, ESR1, F2R, FADD, FAIM2, FGF20, FGG, FOXB1, FZD9, G2E3, G3N0R6, GATA2, GATA3, GDNF, GPX1, GRIA4, GRINA, GRN, GSK3B, HAND2, HCLS1,
HIF1A, HMOX1, HYOU1, IL10, IL13, IL1B, IL27, IL27RA, IL6ST, IRS2, ITGA5, KDM1A, KLF4, KRIT1, KRT8, LRP6, LRRK2, LYPD3, MAG, MAPK8IP2, MARCHF7, MAZ, MEF2C, MERTK, MPV17L,
MT3, NDNF, NEFL, NEUROD1, NFE2L2, NGF, NME5, NOC2L, NOS3, NOTCH1, NPPC, NRBP2, NTF3, NTF4, NTRK2, PAK4, PARK7, PDPK1, PIK3CA, PIP, PLA2G3, PLXND1, PPARGC1A, PPEF1, PPEF2,
PPIA, PRKCA, PRKCD, PRKCG, PRKCH, PRKCI, PRKN, PSME3, PTCRA, PTPN1, PTRH2, PYCR1, QARS1, RAMP2, RETREG1, RNF34, SCG2, SEMA3E, SLC1A1, SLC25A5, SLC35F6, SNAI1, SNAI2, SOD1, ST3GAL1,
STAT3, SYVN1, TERT, TMEM161A, TNFAIP3, TNIP2, TOX3, TPT1, TRIM32, UNC5B, URI1, VPS54, VSTM2L, WNT16, YAP1, ZC3H12A, ZNF385A, ZPR1

GO term: negative regulation of apoptotic process
Any process that stops, prevents, or reduces the frequency, rate or extent of cell death by apoptotic process.
Identifier: GO:0043066
Synonyms: anti-apoptosis; down regulation of apoptosis; down-regulation of apoptosis; downregulation of apoptosis
Parent terms: is a regulation of apoptotic process; is a negative regulation of programmed cell death
Regulates: negatively regulates apoptotic process
Child terms with annotated genes: negative regulation of muscle cell apoptotic process (15); negative regulation of myeloid cell apoptotic process (3); negative regulation of glial cell apoptotic process (6); negative regulation of neuron apoptotic process (62); negative regulation of apoptotic process in bone marrow cell (1); negative regulation of execution phase of apoptosis (3); negative regulation of epithelial cell apoptotic process (5); negative regulation of leukocyte apoptotic process (13); negative regulation of fibroblast apoptotic process (1); negative regulation of endothelial cell apoptotic process (18); negative regulation of anoikis (7); negative regulation of apoptotic signaling pathway (93)
